# tRNA methylation

Organism: Canis lupus familiaris
Source: Gene Ontology annotations
Aspect: biological process
Evidence codes: IBA biological aspect of ancestor; IEA electronic annotation

The posttranscriptional addition of methyl groups to specific residues in a tRNA molecule.

Genes annotated directly: involved in, IEA; IBA (4):
- TARBP1 (tRNA guanosine 2 -O-methyltransferase TARBP1)
- A0A8I3NFT6
- TRMT61A (tRNA methyltransferase 61A)
- TRMT13 (tRNA methyltransferase 13 homolog)

Genes annotated directly: involved in, IBA; IEA (8):
- ALKBH8 (alkB homolog 8, tRNA methyltransferase)
- GTPBP3 (GTP binding protein 3, mitochondrial)
- METTL1 (methyltransferase 1, tRNA methylguanosine)
- THUMPD2 (THUMP domain containing 2)
- THUMPD3 (THUMP domain 3 tRNA guanosine methyltransferase)
- TRMT44 (tRNA methyltransferase 44 homolog)
- TRMT9B (tRNA methyltransferase 9B (putative))
- WDR6 (WD repeat domain 6)

Genes annotated directly: involved in, IEA (9):
BCDIN3D, FTSJ1, MTO1, NSUN2, NSUN6, THADA, TRMT112, TRMT5, TRMT6

Further genes annotated to more specific terms (9):
- NSUN3 (NOP2/Sun RNA methyltransferase 3)
- HSD17B10 (hydroxysteroid 17-beta dehydrogenase 10)
- TRMT10C (tRNA methyltransferase 10C, mitochondrial RNase P subunit)
- WDR4 (WD repeat domain 4)
- TRMT1 (tRNA methyltransferase 1)
- TRMT10A (tRNA methyltransferase 10A)
- TRMT1L (tRNA methyltransferase 1 like)
- DALRD3 (DALR anticodon binding domain containing 3)
- TRMT10B (tRNA methyltransferase 10B)

Identifier: GO:0030488
Parent terms: is a RNA methylation; is a tRNA modification
Child terms with annotated genes: tRNA nucleoside ribose methylation (3); tRNA N1-guanine methylation (3); tRNA N2-guanine methylation (2); tRNA C5-cytosine methylation (3); mitochondrial tRNA methylation (3); tRNA (guanine-N7)-methylation (2); tRNA C3-cytosine methylation (1)
